Compound: Osajin
Species: Homo sapiens
Database: DSigDB
Evidence: PubChem bioassay activity

Targets (13):
- MAPT (microtubule associated protein tau): Potency 19.9526 uM; Potency 22.3872 uM
- STK33 (serine/threonine kinase 33)
- EHMT2 (euchromatic histone lysine methyltransferase 2): Potency 19.9526 uM
- SMAD3 (SMAD family member 3): Potency 7.9433 uM
- ADAM10 (ADAM metallopeptidase domain 10)
- SENP8 (SUMO peptidase family member, NEDD8 specific)
- GALR3 (galanin receptor 3)
- DRD3 (dopamine receptor D3)
- IL1B (interleukin 1 beta)
- ATXN2 (ataxin 2): Potency 25.1189 uM
- TDP1 (tyrosyl-DNA phosphodiesterase 1): Potency 20.5962 uM
- ALDH1A1 (aldehyde dehydrogenase 1 family member A1): Potency 25.1189 uM
- ADAM17 (ADAM metallopeptidase domain 17)
